# Peritoneal_exudate

Organism: Homo sapiens
Source: Enrichr library Jensen TISSUES
Set type: genes or proteins expressed in a tissue or cell type
Resource: http://tissues.jensenlab.org/

Genes (18):
- THY1 (Thy-1 cell surface antigen)
- IL2 (interleukin 2)
- TRIM44 (TRIM family member 44)
- KLKB1 (kallikrein B1)
- IL1B (interleukin 1 beta)
- TNF (tumor necrosis factor)
- CD4 (CD4 molecule)
- GLRA1 (glycine receptor alpha 1)
- H2BC21 (H2B clustered histone 21)
- MIF (macrophage migration inhibitory factor)
- IL10 (interleukin 10)
- CSF2 (colony stimulating factor 2)
- CD8A (CD8 subunit alpha)
- ALB (albumin)
- IL4 (interleukin 4)
- CSF1 (colony stimulating factor 1)
- IL6 (interleukin 6)
- IFNA1 (interferon alpha 1)
